# Orf virus ORF021 RNA polymerase subunit RPO30

Organism: Homo sapiens
Source: Enrichr library Virus-Host PPI P-HIPSTer 2020
Set type: human proteins that interact, or are predicted to interact, with a virus or viral protein
Resource: http://phipster.org/

Genes (48):
- AR (androgen receptor)
- ARHGEF11 (Rho guanine nucleotide exchange factor 11)
- ARHGEF4 (Rho guanine nucleotide exchange factor 4)
- BAG3 (BAG cochaperone 3)
- BRCA1 (BRCA1 DNA repair associated)
- CD8A (CD8 subunit alpha)
- DIAPH1 (diaphanous related formin 1)
- EP300 (EP300 lysine acetyltransferase)
- ESR1 (estrogen receptor 1)
- ESR2 (estrogen receptor 2)
- EVL (Enah/Vasp-like)
- EZR (ezrin)
- FASLG (Fas ligand)
- FMNL1 (formin like 1)
- FN1 (fibronectin 1)
- GRB2 (growth factor receptor bound protein 2)
- HLA-DMA (major histocompatibility complex, class II, DM alpha)
- HSP90AA1 (heat shock protein 90 alpha family class A member 1)
- HSP90AB1 (heat shock protein 90 alpha family class B member 1)
- LILRB1 (leukocyte immunoglobulin like receptor B1)
- MCM2 (minichromosome maintenance complex component 2)
- NR0B2 (nuclear receptor subfamily 0 group B member 2)
- NR1H4 (nuclear receptor subfamily 1 group H member 4)
- NR3C1 (nuclear receptor subfamily 3 group C member 1)
- NR4A1 (nuclear receptor subfamily 4 group A member 1)
- NR5A1 (nuclear receptor subfamily 5 group A member 1)
- PGR (progesterone receptor)
- PPARA (peroxisome proliferator activated receptor alpha)
- PPARG (peroxisome proliferator activated receptor gamma)
- RARA (retinoic acid receptor alpha)
- RXRA (retinoid X receptor alpha)
- RXRB (retinoid X receptor beta)
- SFN (stratifin)
- SRC (SRC proto-oncogene, non-receptor tyrosine kinase)
- SRPK2 (SRSF protein kinase 2)
- STAT1 (signal transducer and activator of transcription 1)
- STAT3 (signal transducer and activator of transcription 3)
- VARS1 (valyl-tRNA synthetase 1)
- VCPIP1 (valosin containing protein interacting protein 1)
- VDR (vitamin D receptor)
- WASF1 (WASP family member 1)
- YLPM1 (YLP motif containing 1)
- YWHAB (tyrosine 3-monooxygenase/tryptophan 5-monooxygenase activation protein beta)
- YWHAE (tyrosine 3-monooxygenase/tryptophan 5-monooxygenase activation protein epsilon)
- YWHAG (tyrosine 3-monooxygenase/tryptophan 5-monooxygenase activation protein gamma)
- YWHAH (tyrosine 3-monooxygenase/tryptophan 5-monooxygenase activation protein eta)
- YWHAQ (tyrosine 3-monooxygenase/tryptophan 5-monooxygenase activation protein theta)
- YWHAZ (tyrosine 3-monooxygenase/tryptophan 5-monooxygenase activation protein zeta)
